(S)-limonene 6-monooxygenase activity
Homo sapiens, Gene Ontology annotations

Catalysis of the reaction: (4S)-limonene + O2 + reduced [NADPH--hemoprotein reductase] = (1S,5R)-carveol + H+ + H2O + oxidized [NADPH--hemoprotein reductase].

Identifier: GO:0018675
Synonyms: (-)-limonene 6-monooxygenase activity; limonene 6-hydroxylase activity
Parent terms: is a oxidoreductase activity, acting on paired donors, with incorporation or reduction of molecular oxygen, reduced flavin or flavoprotein as one donor, and incorporation of one atom of oxygen; is a limonene monooxygenase activity
Aspect: molecular function
Evidence codes: EXP inferred from experiment; IEA electronic annotation

Genes annotated directly (2):
- CYP2C9 (cytochrome P450 family 2 subfamily C member 9): enables, EXP PMID:11950794; IEA
- CYP2C19 (cytochrome P450 family 2 subfamily C member 19): enables, EXP PMID:11950794; IEA
